miRNA catabolic process
Sus scrofa, Gene Ontology annotations

The chemical reactions and pathways resulting in the breakdown of miRNA, microRNA, a class of single-stranded RNA molecules of about 21-23 nucleotides in length, which regulates gene expression.

Identifier: GO:0010587
Synonyms: microRNA catabolic process
Parent terms: is a RNA catabolic process; is a miRNA metabolic process
Child terms with annotated genes: target-directed miRNA degradation (3)
Aspect: biological process
Evidence codes: IEA electronic annotation

Genes annotated directly: involved in, IEA (6):
- TUT4 (terminal uridylyl transferase 4)
- LIN28B (lin-28 homolog B)
- LIN28A (lin-28 homolog A)
- PARN (poly(A)-specific ribonuclease)
- SND1 (staphylococcal nuclease and tudor domain containing 1)
- DIS3L2 (DIS3 like 3'-5' exoribonuclease 2)

Further genes annotated to more specific terms (3):
ELOB, TENT2, A0A8D0P6A0
